GO term: egg activation
Species: Danio rerio
Database: Gene Ontology annotations
Description: The process in which the egg becomes metabolically active, initiates protein and DNA synthesis and undergoes structural changes to its cortex and/or cytoplasm.
Identifier: GO:0007343
Parent terms: is a cell activation; part of single fertilization
Child terms with annotated genes: prevention of polyspermy (6)
Aspect: biological process
Evidence codes: IMP mutant phenotype

Genes annotated directly (2):
- dchs1b (dachsous cadherin-related 1b): acts upstream of or within, IMP PMID:26160902
- slc39a9 (solute carrier family 39 member 9): acts upstream of or within, IMP PMID:32973303 | involved in, IMP PMID:32973303

Further genes annotated to more specific terms (5):
- si:zfos-1505d6.3 (si:zfos-1505d6.3)
- zp2.1 (zona pellucida glycoprotein 2, tandem duplicate 1)
- zp2.3 (zona pellucida glycoprotein 2, tandem duplicate 3)
- zp2.5 (zona pellucida glycoprotein 2, tandem duplicate 5)
- zp2.6 (zona pellucida glycoprotein 2, tandem duplicate 6)
